suppurative otitis media
Xenopus laevis, Alliance of Genome Resources disease annotations

A otitis media which involves inflammation of the middle ear with infected effusion containing pus.

Identifier: DOID:11506
Synonyms: otitis media with effusion - purulent; Purulent Otitis Media
Parent terms: is a otitis media; is a Suppuration
Evidence codes: IEA electronic annotation

Associated genes (4):
- tlr2.S (toll like receptor 2 S homeolog): marker via orthology, IEA based on TLR2 (Hsa)
- tlr2.L (toll like receptor 2 L homeolog): marker via orthology, IEA based on TLR2 (Hsa)
- ifng.S (interferon gamma S homeolog): marker via orthology, IEA based on IFNG (Hsa)
- ifng.L (interferon gamma L homeolog): marker via orthology, IEA based on IFNG (Hsa)
